# somatic neuron

Organism: Pristionchus pacificus
Source: WormBase anatomy annotations

neuron of the somatic nervous system.

Genes expressed here (1):
- Ppa-sul-2: WBPaper00048552

Identifier: WBbt:0006752
Parent terms: is a neuron; part of somatic nervous system
